Relations of Homo sapiens UFSP1 in curated interaction databases, through Pathway Commons

UFSP1 interacts with C10orf55 (IntAct/BioGRID) [PMID 32296183]; CIDEB (IntAct/BioGRID) [PMID 32296183]; CIDEC (IntAct/BioGRID) [PMID 32296183]; COG6 (IntAct/BioGRID) [PMID 32296183]; CREB5 (IntAct/BioGRID) [PMID 32296183]; CSTF2 (IntAct/BioGRID) [PMID 32296183]; FAM222B (IntAct/BioGRID) [PMID 32296183]; FANCL (IntAct/BioGRID) [PMID 32296183]; FBXL13 (BioGRID) [PMID 29348145]; FOXH1 (IntAct/BioGRID) [PMID 32296183]; FOXI1 (IntAct/BioGRID) [PMID 32296183]; GLYCTK (IntAct/BioGRID) [PMID 32296183]; GPSM3 (IntAct/BioGRID) [PMID 32296183]; HNF1B (IntAct/BioGRID) [PMID 32296183]; HOXC9 (IntAct/BioGRID) [PMID 32296183]; HSF4 (IntAct/BioGRID) [PMID 32296183]; INCA1 (IntAct/BioGRID) [PMID 32296183]; KRTAP15-1 (IntAct/BioGRID) [PMID 32296183]; LASP1 (IntAct/BioGRID) [PMID 32296183]; MSRB3 (IntAct/BioGRID) [PMID 32296183]; MYOZ3 (IntAct/BioGRID) [PMID 32296183]; PITX1 (IntAct/BioGRID) [PMID 32296183]; PITX2 (IntAct/BioGRID) [PMID 32296183]; POGZ (IntAct/BioGRID) [PMID 32296183]; POU6F2 (IntAct/BioGRID) [PMID 32296183].
UFSP1 interacts with PROP1 (IntAct/BioGRID) [PMID 32296183]; PRR22 (BioGRID) [PMID 32296183]; RAPGEF3 (BioGRID) [PMID 32296183]; RBPMS2 (IntAct/BioGRID) [PMID 32296183]; RUSC1 (IntAct/BioGRID) [PMID 32296183]; SMARCC1 (IntAct/BioGRID) [PMID 32296183]; SNRPC (IntAct/BioGRID) [PMID 32296183]; SPG21 (IntAct/BioGRID) [PMID 32296183]; TBX3 (IntAct/BioGRID) [PMID 32296183]; TCF7L2 (IntAct/BioGRID) [PMID 32296183]; TLX3 (IntAct/BioGRID) [PMID 32296183]; UBQLN2 (IntAct/BioGRID) [PMID 32296183]; VAC14 (IntAct/BioGRID) [PMID 32296183]; VAX2 (IntAct/BioGRID) [PMID 32296183]; VGLL3 (IntAct/BioGRID) [PMID 32296183]; VIRMA (BioGRID) [PMID 29507755]; VPS37C (IntAct/BioGRID) [PMID 32296183]; WWOX (IntAct/BioGRID) [PMID 32296183]; ZIC1 (IntAct/BioGRID) [PMID 32296183].